Organism: Homo sapiens
Source: ChEA3, ARCHS4 co-expression library
Content: the 300 genes whose expression follows the factor's most closely across public RNA-seq samples

Co-expressed genes (300):
ZIC1, DLK1, IL17RD, FEZF1, CBLN1, CBLN3, ENO2, LHX2, PRR35, GABRA6, MDGA1, PPFIA4, DCC, ISLR2, GABRD, RPS15AP38, FZD3, GRM4, ZIC3, CLIP3, PRDM16, ZNF521, NDRG4, BTBD17, NRXN2,
FAM131B, GDI1, PRRT2, CADM3, RSPO1, TUBA1A, CDH2, REEP2, MAP6, EMX2, NIPSNAP1, BRSK2, DDAH2, SPRY1, DTX3, KCNC1, APLP1, BOC, SOX1, STXBP1, ST8SIA2, APBB1, TMSB15A, KIF5C, CACNG7,
LEMD1, RCN2, SLC8A2, CAMKK2, ZFHX4, GRIN2C, PNMA8A, TMEM151B, CPLX2, EFS, RPL17P25, NACAD, NREP, STMN3, DPYSL4, PPP1R17, TUBB4A, TIAM1, UCHL1, RAB3A, TTC3, STMN4, MCF2L, NDN, ZIC5,
FOXG1, RTN1, ATP6V1G2, ELAVL3, SV2A, LRRC4B, COL4A6, DIRAS2, RBFOX3, PHYHIP, PGK1, DPYSL5, TMEM59L, B4GAT1, FEZF2, CTXN1, KCNJ9, ZIC2, RPL13, TUBB2B, CLSTN3, SCAMP5, DNM1, SYNGR1, WSB1,
SSBP3, SRCIN1, CNTFR, POU3F3, PKD1, NLGN2, CELF5, PRR36, SYT2, KIF1A, NDFIP1, BLCAP, BEGAIN, ZBTB18, JPH4, STX1B, CNIH2, UBE2E3, GPC2, RIMS3, ATP1A3, ZSCAN18, NAT14, WSCD2, SEPTIN3,
CRB2, BRSK1, SLC12A5, MAPRE3, KNDC1, MAPT, AMPH, KIF5A, INA, ZNF618, GLI3, TAGLN3, TUBB3, CDON, KLHDC8B, RPH3A, MEX3A, EFNB1, CDH20, IQSEC3, KIF3C, SCRN1, RAB6B, ANO8, SLC22A17,
FAT2, OTX2, GDF11, DYNLT2B, DENND6B, GABBR1, SYT11, ETV1, CEND1, APBA2, FEZ1, MAPK8IP2, NOVA1, KIAA0513, FAIM2, PCDHB2, SNAP91, CLSTN1, MAGED4B, DLG4, DMRTA1, RPL17P37, PSD3, APC2, MACROH2A2,
NGRN, IGLON5, KCNQ2, NXPH3, SH3GL2, HPCAL4, MATCAP1, SEPTIN4, CELF3, WASF3, FAM171A2, MGAT3, MAGED4, CAMK2B, CA11, DIRAS1, LHX5, SNCB, HSD11B1L, SDK2, GAS7, SLIT2, GSTA4, CADPS2, VAX1,
NMNAT2, BEX4, ARVCF, GNAO1, KLC1, TCAF1, ABAT, CACNA1G, SYP, ABI2, H3-3A, CADM4, WNT7B, ATP1B2, PPP2R5B, MAPK8IP1, BNIP3, SYN1, SEZ6L2, CCDC74A, NAPB, CCNI, CRTC1, DAB2IP, PIANP,
RPS15AP11, BNIP3P1, ARHGEF9, CLVS2, ADAM22, SCN2B, MAP2, PHF21B, MTURN, SALL2, CRMP1, SULT4A1, B3GAT1, CCDC177, GHRH, MAGEF1, SORCS2, KIF1B, SOX11, BSN, CNTNAP1, PNMA1, GPM6A, TTYH1, NPTX1,
TRH, RUNDC3A, HES4, GAP43, SLC17A7, MTCL1, YWHAE, DPCD, SLC2A1, PRKCG, MPP3, AGPAT4, DNER, TPPP, MEGF8, RPL27AP8, SP8, IFT81, PCBP4, MAPK10, OAZ2, DALRD3, CTNND2, CNTNAP2, HES5,
SRGAP3, SAMD14, RUFY3, AGAP1, RPL36AP39, VPS37D, TCEAL5, SVBP, KCNK9, FXYD6, CPLX1, PALM, MTCL2, VAT1L, TPBG, FNBP1L, TENM3, PREPL, ADAM11, NYAP1, RIMS1, GTF2IP1, PEBP1, ATAT1, PODXL2

Transcription factor: ZIC4 (Zic family zinc finger 4)
